Organism: Xenopus tropicalis
Source: Alliance of Genome Resources disease annotations
Evidence codes: IEA electronic annotation

Associated genes (3):
- caprin2 (caprin family member 2): implicated via orthology, IEA based on Caprin2 (Mmu)
- cyp1b1 (cytochrome P450 family 1 subfamily B member 1): implicated via orthology, IEA based on CYP1B1 (Hsa)
- pax6 (paired box 6): implicated via orthology, IEA based on Pax6 (Mmu)

Further genes annotated to more specific terms (1):
- b3glct (beta 3-glucosyltransferase)

Disease: Peters anomaly
A corneal disease characterized by a central corneal leukoma and absence of the posterior corneal stroma and Descemet membrane that has material basis in mutation in the PAX6 gene on chromosome 11p13, the PITX2 gene on chromosome 4q25, the CYP1B1 gene on chromosome 2p22.2, or the FOXC1 gene on chromosome 6p25.3.
Identifier: DOID:0060673
Parent terms: is a anterior segment dysgenesis 5; is a Corneal Opacity
Child terms with annotated genes: Peters plus syndrome (1)
